# Atrichia With Papular Lesions

Organism: Homo sapiens
Source: Harmonizome dataset DisGeNET Gene-Disease Associations
Set type: disease
Association: gene-disease associations curated from genetic association studies
Measurement: genetic association by data aggregation from genome-wide association and other genetic association studies

Atrichia with papular lesions is a rare inherited form of alopecia characterized by irreversible hair loss during the neonatal period on all hear-bearing areas of the body, later associated with the development of papular lesions all over the body and preferentially on the face and extensor surfaces of the extremities. (Orphanet Rare Disease Ontology, Orphanet_86819)

Genes (65):
ADCY9, AGL, AGPAT2, AKT1, ANXA5, APRT, AS3MT, ATG5, CCNA1, CEBPB, CEBPE, DAP, DAPK2, DCTN4, F2, F2RL1, F3, FANCB, FAS, FGF13, FGFR1, FLT3, GTF2H1, HLA-DRB1, HOXB2,
HR, ITGAM, KAT2A, KDM3B, KHDRBS1, LEF1, LMNA, LMNB2, MAPK3, MATN1, MFAP1, MYC, NCAM1, NPM1, NUP62, ODC1, PEG10, PML, PPARG, PRAM1, PRF1, PRKAR1A, PRKCA, PRKCB, PRRT2,
PTK2B, RAB40B, RARA, RXRA, SQSTM1, TACR1, TOP2B, TP73, TRIB3, TSHR, TWIST1, VAV1, VDR, ZBTB16, ZMPSTE24

Link: https://www.disgenet.org/browser/0/1/0/C1859592
